Organism: Homo sapiens
Source: Harmonizome dataset GWASdb SNP-Disease Associations
Set type: disease
Association: gene-disease associations by manual GWAS curation
Measurement: genetic association by data aggregation from genome-wide association and other genetic association studies

Genes (23):
- SYK (spleen associated tyrosine kinase)
- RASGRF2 (Ras protein specific guanine nucleotide releasing factor 2)
- USP13 (ubiquitin specific peptidase 13)
- AR (androgen receptor)
- STK32B (serine/threonine kinase 32B)
- GABBR2 (gamma-aminobutyric acid type B receptor subunit 2)
- SH3PXD2A (SH3 and PX domains 2A)
- EPB41L3 (erythrocyte membrane protein band 4.1 like 3)
- TSBP1 (testis expressed basic protein 1)
- PAK1 (p21 (RAC1) activated kinase 1)
- NEGR1 (neuronal growth regulator 1)
- HEPH (hephaestin)
- AKAP10 (A-kinase anchoring protein 10)
- SASS6 (SAS-6 centriolar assembly protein)
- CACNA1C (calcium voltage-gated channel subunit alpha1 C)
- EFL1 (elongation factor like GTPase 1)
- EPHB1 (EPH receptor B1)
- MGST2 (microsomal glutathione S-transferase 2)
- LOC643542
- LIPK (lipase family member K)
- EMSY (EMSY transcriptional repressor, BRCA2 interacting)
- TMEM132D (transmembrane protein 132D)
- EBF1 (EBF transcription factor 1)

Gene list: vascular dementia
A dementia that involves impairments in cognitive function caused by problems in blood vessels that feed the brain. (Human Disease Ontology, DOID_8725)
Link: http://jjwanglab.org/gwasdb/gwasdb2/gwasdb2/go_trait/DOID:8725
